Disease: immunodeficiency 69
Species: Homo sapiens
Database: Rat Genome Database disease ontology annotations
Description: A T cell and NK cell immunodeficiency characterized by increased susceptibility to disseminated mycobacterial infection and failure of T and NK cells to produce gamma-interferon when stimulated in vitro that has material basis in homozygous or compound heterozygous mutation in the IFNG gene on chromosome 12q15.
Identifier: DOID:0112006
Synonyms: IFNG deficiency, autosomal recessive; IMD69; immunodeficiency 69, mycobacteriosis; immunodeficiency 69, mycobacteriosis, autosomal recessive
Parent terms: is a autosomal recessive disease; is a T cell and NK cell immunodeficiency; is a Nontuberculous Mycobacterium Infections
Evidence codes: IAGP association of genotype and phenotype

Genes annotated directly (1):
- IFNG (interferon gamma): IAGP from ClinVar; IAGP from OMIM; IAGP from ClinVar PMID:24033266; 1 more
